Organism: Canis lupus familiaris
Source: Gene Ontology annotations
Aspect: biological process
Evidence codes: IBA biological aspect of ancestor; IEA electronic annotation

Genes annotated directly (2):
- CHRNA4 (cholinergic receptor nicotinic alpha 4 subunit): involved in, IBA; IEA
- CHRNA5 (cholinergic receptor nicotinic alpha 5 subunit): involved in, IBA; IEA

Genes annotated directly: involved in, IEA (14):
ADRA2A, CHRD, DRD2, GLRA3, GRIN3A, GRM2, GRM7, GSK3B, HIP1, LAMP5, NGFR, NOG, NRN1, OPRM1

Genes annotated directly: involved in, IBA (5):
- CHRNA3 (cholinergic receptor nicotinic alpha 3 subunit)
- CHRNA6 (cholinergic receptor nicotinic alpha 6 subunit)
- CHRNB3 (cholinergic receptor nicotinic beta 3 subunit)
- CHRNA1 (cholinergic receptor nicotinic alpha 1 subunit)
- CHRNA2 (cholinergic receptor nicotinic alpha 2 subunit)

Further genes annotated to more specific terms (5):
- RAB3A (RAB3A, member RAS oncogene family)
- FXR1 (FMR1 autosomal homolog 1)
- FMR1 (Fragile X messenger ribonucleoprotein 1)
- FBXL20 (F-box and leucine rich repeat protein 20)
- FXR2 (FMR1 autosomal homolog 2)

GO term: presynaptic modulation of chemical synaptic transmission
Any process, acting in the presynapse that results in modulation of chemical synaptic transmission.
Identifier: GO:0099171
Parent terms: is a modulation of chemical synaptic transmission
Child terms with annotated genes: regulation of presynaptic dense core granule exocytosis (1); regulation of protein catabolic process at presynapse, modulating synaptic transmission (1); regulation of translation at presynapse, modulating synaptic transmission (3)
